PD226004
Homo sapiens, Probes & Drugs

Targets (10):
- ALDH1A1 (aldehyde dehydrogenase 1 family member A1): biochemical pActivity 5.0
- AMPC: biochemical pActivity 4.0
- FFP: biochemical pActivity 4.7
- HPGD (15-hydroxyprostaglandin dehydrogenase): biochemical pActivity 5.05
- KMT2A (lysine methyltransferase 2A): biochemical pActivity 4.75
- L3MBTL1 (L3MBTL histone methyl-lysine binding protein 1): biochemical pActivity 5.45
- MAPK1 (mitogen-activated protein kinase 1): biochemical pActivity 4.9
- MAPT (microtubule associated protein tau): biochemical pActivity 4.8
- MEN1 (menin 1): biochemical pActivity 4.75
- NPSR1 (neuropeptide S receptor 1): biochemical pActivity 4.9
